# mitochondrial alpha-ketoglutarate transmembrane transport (GO:1990550)

Organism: Homo sapiens
Source: miEAA, GO Annotations indirect mature

microRNAs (7):
hsa-miR-4289, hsa-miR-4668-5p, hsa-miR-4666a-3p, hsa-miR-3148, hsa-miR-3611, hsa-miR-335-3p, hsa-miR-625-5p
